abnormal insulin secretion
Mus musculus (genes given as human orthologs), Harmonizome dataset MPO Gene-Phenotype Associations

anomaly in the production or release of the hormone secreted by beta cells of the pancreas that promotes glucose utilization, protein synthesis, and the formation and storage of neutral lipids (Mammalian Phenotype Ontology, MP_0003564)

Link: http://www.informatics.jax.org/searches/Phat.cgi?id=MP:0003564
Set type: phenotype
Association: gene-phenotype associations from phenotyping studies of knockout mice
Measurement: association by various assays depending on phenotype

Genes (115):
ABCC8, ACE, ADIPOQ, AKAP5, ALX3, ANXA7, AQP7, ATF4, ATXN2, BAD, BGLAP, BMAL1, CACNA1E, CADPS2, CARTPT, CCDC80, CDKAL1, CEACAM1, CHGB, CHRM3, CISD2, CLOCK, COL5A3, CYB5R4, DPP4,
E2F1, EIF2AK3, EIF2S1, ERO1B, ESR2, FAM3B, FEM1B, FFAR1, FKBP1B, FOXA1, GAL, GAST, GCK, GEM, GHRL, GJD2, GLIS3, GLUD1, GNAO1, GPD2, GPER1, GPR68, HADH, HIPK3, HMGA1,
HPRT1, IL6, INS, INSR, IRS1, IRS2, KCNB1, KCNJ11, KL, KMT2B, LEP, LEPR, LPIN1, LRP5, MAFA, MAPK13, MAPK8, MIR184, MIR375, NAMPT, NKX2-2, NKX6-1, NNT, OPRM1, PASK,
PBX1, PCSK2, PDE3B, PDX1, PFKM, PGR, PIK3CB, PRKAA2, PRKCD, PRLR, RAPGEF3, RAPGEF4, RARRES2, RIMS2, RNF213, RPH3AL, RPS6, RPS6KB1, SAMD4A, SERTAD1, SGMS1, SIDT2, SIRT1, SLC2A4, SLC30A8,
SLC8A1, SLC9B2, SNAP25, SOX4, SSTR5, STAT4, STXBP3, SYTL1, SYTL4, TCIRG1, THRA, TLR2, TRH, UCN3, UNC13A
